Organism: Homo sapiens
Source: Blood transcription modules (Li and others, 2014)

Genes (29):
- TNC (tenascin C)
- PDGFRB (platelet derived growth factor receptor beta)
- COL5A2 (collagen type V alpha 2 chain)
- CCND2 (cyclin D2)
- CAV2 (caveolin 2)
- COL6A3 (collagen type VI alpha 3 chain)
- COL6A1 (collagen type VI alpha 1 chain)
- LAMB1 (laminin subunit beta 1)
- FN1 (fibronectin 1)
- ITGA2B (integrin subunit alpha 2b)
- COL6A2 (collagen type VI alpha 2 chain)
- PTK2 (protein tyrosine kinase 2)
- COL4A2 (collagen type IV alpha 2 chain)
- MYL9 (myosin light chain 9)
- ITGAV (integrin subunit alpha V)
- PDGFRA (platelet derived growth factor receptor alpha)
- LAMB2 (laminin subunit beta 2)
- LAMC1 (laminin subunit gamma 1)
- ITGB3 (integrin subunit beta 3)
- COL3A1 (collagen type III alpha 1 chain)
- ITGA5 (integrin subunit alpha 5)
- EGFR (epidermal growth factor receptor)
- MET (MET proto-oncogene, receptor tyrosine kinase)
- ITGA9 (integrin subunit alpha 9)
- KDR (kinase insert domain receptor)
- COL4A1 (collagen type IV alpha 1 chain)
- COL1A1 (collagen type I alpha 1 chain)
- COL1A2 (collagen type I alpha 2 chain)
- COL5A1 (collagen type V alpha 1 chain)

Module: integrin cell surface interactions (I) (M1.0)
